Organism: Homo sapiens
Source: ChEA3, GTEx co-expression library
Content: the 300 genes whose expression follows the factor's most closely across GTEx samples

Co-expressed genes (300):
MYL6, GOLPH3, ABL1, PARVA, WWTR1, SMTN, RBPMS, SCMH1, TGFB1I1, HOXB4, TEAD3, NSMCE4A, HOXB2, TEAD2, LIMS2, MYO1C, STON1, FERMT2, CCDC50, KANK2, DVL3, SRSF4, ITGA1, ILK, COL4A2,
CALD1, UBE2G2, BMPR1A, UBE2Q2, LZTS2, SYDE1, ZNF343, ACTN1, BAG2, MYLK, HOXB3, SIX5, CNN1, MRGPRF, PIEZO1, CTDSP2, KATNB1, CAVIN1, ZNF354B, EHD2, KCNMB1, LPP, TTC23, FOXP2, MYL9,
SRF, RAP1A, FENDRR, FOXF1, SYNM, ANO6, PHETA2, SYDE2, FOXP1, RELA, TLN1, HMG20B, TRMT61A, DTWD1, AKT1, ZNF639, FBXL12, RYK, ZNF219, MSRB3, EIPR1, SELENOM, CORO1C, ROR2, SLC29A1,
MYH11, RRP8, LMOD1, COMMD6, ANTXR2, CACNA1H, PALLD, PGM5, NRP2, CCDC102A, ZNF558, PDLIM7, PPP1R12A, KCNMB3, PARD3B, SMAD4, PRICKLE2, PHLDB2, ACTG2, LRRC4, INPPL1, AAR2, RRAS, GJC1, NXN,
KCNQ4, PRKCZ, SPOP, GPC4, SLC4A2, VCL, EMILIN1, TCF7L1, KITLG, SNX9, SEMA3A, STXBP4, DCP1B, TRPM2, DDR2, CCDC107, RNF175, LTBR, RAB23, ACSL6, MAF1, HSPG2, TES, STK3, ALDH5A1,
TNRC18, PDZRN3, ATP6V0C, KIAA0319, CCDC69, DHX35, KIF21B, ADAM33, DDX50, ATP6V1A, TAB2, STON1-GTF2A1L, CSRP1, LANCL2, SORBS1, UNC45A, DES, TBC1D1, AOC3, KIF7, PDLIM4, GPR27, ATL3, FAM169A, SEC61A2,
USP12, MYOCD, TMEM109, NME4, FCHO1, VEZF1, HOXB-AS3, RASGEF1A, THG1L, PLEKHO1, PPP2R2C, HOXA3, MTAP, SEMA3C, SIRT3, CDK5, TACR2, CSPG4, FAM217B, PAK6, PANX2, HOXA2, PTPN12, FGFR1, BTBD9,
RNFT2, PDE5A, OPRL1, OTUB1, DORIP1, SLF1, SLC68A1, SETBP1, RSL24D1, SLC12A4, AFAP1, RAB13, EVC2, ATP2B4, SMARCE1, TUBB6, LURAP1L, ATP6V1B2, USP46, BACE2, VPS9D1, SEPTIN5, COL6A2, LAMA5, SIRPA,
HAND2, NKX3-2, GTF2A1L, IMMP2L, RBIS, MARVELD1, CSMD1, AIDA, LAMA4, UBP1, STARD13, CAMK1D, PCSK7, SETD1B, ARHGAP10, ADH5, TRIM47, SLC4A1AP, BTC, CD151, LRRFIP1, MLXIP, FAM20C, RAB11FIP4, CDK5R1,
DNAJC5, TMEM121B, GABARAPL2, TNIP2, LMTK3, ACBD5, DIP2C-AS1, RWDD1, RPS16, PBRM1, STX2, EIF2D, TACC1, RASSF3, DDX42, TPM2, KIF21A, COL6A1, LASP1NB, FSD1, SERTAD4-AS1, MICA, TXLNA, BTRC, FOXF2,
FOXRED2, GDPD1, SPATA2, EML1, CDKN2D, PLA2G2C, CRK, KCNAB2, RUNDC3A, BMP1, NT5DC3, NDRG4, KBTBD11, CRTAP, ZC3H7A, CCSAP, ESYT2, ZFAND1, SLC6A1, CYFIP2, ATP6V1F, C2CD2L, ESYT1, SNX33, ZEB1,
SVIL, TIMM10B, NLGN3, EEF1D, SYNJ1, HOXA4, EFR3B, YWHAE, DEK, TYW3, SLC4A7, MAFK, ARL6IP1, CFAP20, FAM50A, VPS54, HAND2-AS1, BRINP1, CLMP, CLIC4, CDK8, FAM234B, ADORA1, KCTD10, EOGT

Transcription factor: ATF4 (activating transcription factor 4)
